DDR1 (discoidin domain receptor tyrosine kinase 1)
Homo sapiens, KEA3, STRING library

Content: functional partners from STRING

Associated proteins (486):
NPHS1, LAIR1, ZFC3H1, MST1R, NOTCH1, SHC1, NYAP1, COL18A1, MMP15, CDC42BPA, PDGFB, PDGFD, ARHGAP39, CECR2, CEP170B, SHROOM2, COL4A4, GPC1, CFAP54, CDH2, COL9A1, EFNB3, ROCK2, ITGAV, SH3PXD2A,
ELN, COL16A1, AGAP1, TMEM132E, RHOA, BCR, MAB21L1, SLC16A10, UNC80, PSMD1, FRS2, COL6A3, COMT, RND3, MMP7, FLT1, MMP13, FA2H, DCUN1D3, PSMB8, PTPN11, PKP3, BBS10, CD44, ALS2,
TLN1, PTPRR, RNF128, RXRG, TPPP2, CD151, CLEC18A, TRMT9B, CSF1R, MUC1, ADAM10, CDK18, WNT2, VCAN, PTPRO, STC2, COL15A1, INS, UCMA, SLC43A3, CCND1, MARK1, HLTF, IL20RB, AVL9,
PPP2R5C, LIPC, COL8A1, HGF, APC2, CETP, ADAMTS9, NAV2, COL10A1, VWA1, KRT19, RARB, DCAF12L1, TSPAN8, PODXL, NELL1, TP53, SPINT1, PRSS12, EPHA6, MTSS2, WWC1, FGF1, AIF1L, CLEC11A,
EFNA5, RET, ALKBH8, ROCK1, RUNX2, SRPRB, LRP4, MKRN2OS, INPPL1, CD164, BRD2, ITGA3, RAB6A, NCK1, CTTN, LAMA5, H2BC12, FGFR1, AGRN, FAT1, ANKMY1, DLG3, EPHB1, APOM, EFNA2,
LOXL2, TJP1, CD9, ABL1, DAB2IP, MUC22, TOP2A, JUP, TFRC, PTPRT, HSP90AA1, SDC1, SMPDL3A, EPHA4, RAD51B, DDIT3, BCAP31, COL4A5, PTPRK, EFNA1, SNAI1, METTL25, RAB6B, COL13A1, SULF1,
UAP1L1, CCN2, VCL, B4GALNT4, SRC, CASKIN2, LIPG, TSPYL4, A1BG-AS1, TXNDC5, HRAS, TMEM95, FAM174B, PPP1R35, CCT2, COL5A2, CYSTM1, SCRN1, SDCBP2, MDK, MAGED2, EGF, PLXNB3, CSNK1A1, PGR,
AMD1, CCT5, CDC42, HMMR, RBP4, KCTD5, UHMK1, EFNB2, PTGS2, NTRK1, COL11A1, GRB7, MXD3, COL2A1, APP, MMP9, CELSR3, MET, CCN3, MMP2, ESRP1, ARHGEF16, TM4SF1, MAPK8IP1, PLEKHB1,
WFDC2, RARG, LAIR2, GNE, MAP2K7, EPHB2, LRRC10, PTK2, PRIMA1, CFH, PRKG2, EPHB4, ADCK1, PCDH1, PDLIM4, ITGB1, PRSS8, TNFRSF10A, MAPK3, KDR, B3GALT2, SEZ6L2, NANOS1, PPP1R1C, CFI,
CLDN3, RYK, IER3, TAC3, L1CAM, SOX9, PPID, IGF1R, B3GLCT, PCDHGB3, NF1, P4HA2, SLC16A8, NDRG1, MME, PRRC2B, FZD3, SDC4, EGFR, B4GALNT1, PTGFRN, ERBB3, ATM, VTN, ERBB2,
FOXD3, ADAM17, PIK3CA, SNRPD1, KIRREL1, ATP23, IGF1, FILIP1L, ITGA1, GDI2, FLT3, TGFBR2, FN3K, RAP1GAP, XYLT1, SOX2, GAS6, SHC2, FETUB, CELF3, ERBB4, SERPINH1, SPACDR, KRAS, RNF5,
PHKA2, IGFBP5, AXL, ITPKB, ALX1, PRKG1, TMEM234, MMP14, ESR1, PPP1R1B, PDGFRB, NAV3, FGFR2, GAPDH, SDC2, FASTKD1, ZEB1, EPHB6, THRA, HIPK4, KBTBD11, ACACB, MAPK8, P4HA1, NQO2,
VEGFA, PTPRF, ACVR1, IGSF3, GDI1, PTEN, TYMS, PAWR, ITGB4, SYT7, FGD6, HAS2, ALKBH3, MFSD6, PTK7, INTS7, HLA-DMA, TM4SF20, LOX, EPHA2, NTN3, SLC16A2, EML4, KIF1A, NOTCH3,
FURIN, TNF, WNT2B, H2BC12L, MYC, TGFBR1, RARA, APOA2, GLIPR1, RNF39, CTNNB1, FBXO11, SPTBN2, PPP2R5D, COL4A6, RAB5A, MRPL11, TIMP3, BEST3, MMP1, DTNBP1, SPARC, ALK, EPHA10, CADM4,
ITGA2, PTK2B, RORA, SUSD5, CSNK2B, FAM234A, CELSR1, GAK, FUS, MRC2, FAM107B, ALB, RAB25, NT5M, ARPP21, ZDHHC17, FGFR3, DCN, SHISAL1, PTPRQ, CHST14, EPB41L1, CDH1, MAL2, SNAI2,
COL5A1, NAGA, EPS8L2, EPHB3, KITLG, SYT2, TIMP1, PXN, SPP1, TSPAN31, EIF2B5, FN1, EZR, CBLN3, PTGIS, PEAK1, APOC1, PTPN21, COL4A2, WNT5A, INSR, PLCG1, LMTK3, EPHA8, MDM2,
CRIM1, CFB, TSPAN7, COL3A1, STAT3, POSTN, CELSR2, PDGFRA, VWF, PTPRM, ZNF226, ARPP19, EPHA1, NGRN, KIT, EPCAM, GP6, PPIL3, HPX, AIRE, HES1, FZD7, DDAH1, ADCY10, TSPAN13,
KIF3C, PFN2, TNFRSF10B, ITPKC, AKT1, PCDHGA9, ARMS2, CIT, RAB6C, RAB9A, E2F7, COL1A1, COL4A3, CDC42BPB, UAP1, BCAM, NID2, PTPRU, EFNA3, SYT1, OS9, UBE2U, ERGIC3, NID1, CCNJ,
COL4A1, NCK2, BCAR1, SPMIP5, OLIG2, HSPG2, PRKCI, LYPD1, CPE, TCEAL8, SYK, DVL1, APOE, BMP2K, AGAP2, PLXNB1, COG7, IRS1, MMP8, SHC3, RAB41, ACVR1B, KDM8, RAB2B, MCAM,
TGFBI, TMEM132A, METTL1, TMEM53, MYG1, UVRAG, COL1A2, KCNG1, PCDHB3, PHKG2, BSG
